ABprpapaa
Caenorhabditis elegans, WormBase anatomy annotations

embryonic cell

Identifier: WBbt:0006446
Parent terms: is a embryonic cell

Genes expressed here (6):
- egl-18 (Putative transcription factor egl-18): WBPaper00004833
- elt-6 (Transcription factor elt-6): WBPaper00040986; WBPaper00004833
- hcp-3 (Histone H3-like centromeric protein hcp-3): uncertain, WBPaper00005281
- hlh-2 (Helix-loop-helix protein hlh-2): WBPaper00002826
- pes-1 (Forkhead box protein pes-1): WBPaper00001926
- ten-1 (EGF-like domain-containing protein;Teneurin-1;Tox-GHH domain-containing protein): WBPaper00025239

Genes expressed here: WBPaper00040986 (31):
- attf-4 (AT hook-containing protein attf-4)
- B0310.2 (C2H2-type domain-containing protein;Putative zinc finger protein B0310.2)
- C25D7.10 (TPT domain-containing protein)
- C50F7.5 (Basic proline-rich protein)
- cdc-5L (Cell division cycle 5-like protein)
- ceh-21 (Homeobox protein ceh-21)
- ceh-27 (Homeobox domain-containing protein)
- ceh-36 (Homeobox protein ceh-36)
- ceh-41 (Homeobox domain-containing protein)
- ceh-43 (Homeobox domain-containing protein;Homeobox protein ceh-43)
- dhhc-10 (Palmitoyltransferase)
- die-1 (C2H2-type domain-containing protein)
- dsl-1 (Delta-like protein dsl-1)
- eef-1A.1 (Elongation factor 1-alpha)
- egl-27 (Egg-laying defective protein 27;GATA-type domain-containing protein)
- eor-1 (C2H2-type domain-containing protein;Zinc finger protein)
- fkh-4 (Forkhead box protein fkh-4)
- hlh-3 (Helix-loop-helix protein 3)
- hnd-1 (Hand transcription factor 1)
- lin-26 (Transcription factor lin-26)
- madf-10 (MADF domain-containing protein)
- myrf-2 (Myelin regulatory factor homolog 2, N-terminal)
- nfyb-1 (Nuclear transcription factor Y subunit nfyb-1)
- nhr-49 (NR LBD domain-containing protein;Nuclear hormone receptor family member nhr-49)
- pbrm-1 (Bromo domain-containing protein;HMG box domain-containing protein)
- saeg-2 (Suppressor of activated egl-4 protein 2)
- sdz-28 (BTB domain-containing protein)
- sdz-38 (C2H2-type domain-containing protein)
- sup-37 (C2H2-type domain-containing protein)
- swsn-7 (ARID domain-containing protein;SWI/SNF chromatin remodeling complex subunit swsn-7)
- zip-8 (bZIP transcription factor 8)
